Gene set: VAPB
Species: Homo sapiens
Database: Enrichr library BioPlex 2017
Set type: proteins that physically interact with the named protein or belong to its complex
Resource: http://bioplex.hms.harvard.edu/

Genes (79):
- RAB3GAP1 (RAB3 GTPase activating protein catalytic subunit 1)
- BRIP1 (BRCA1 interacting DNA helicase 1)
- NDUFA12 (NADH:ubiquinone oxidoreductase subunit A12)
- STK3 (serine/threonine kinase 3)
- VPS13A (vacuolar protein sorting 13 homolog A)
- OSBPL1A (oxysterol binding protein like 1A)
- NACAD (NAC alpha domain containing)
- CCNB2 (cyclin B2)
- STK4 (serine/threonine kinase 4)
- OSBP (oxysterol binding protein)
- VAPA (VAMP associated protein A)
- TACC1 (transforming acidic coiled-coil containing protein 1)
- SNX2 (sorting nexin 2)
- OSBPL3 (oxysterol binding protein like 3)
- PRKAR1B (protein kinase cAMP-dependent type I regulatory subunit beta)
- NBR1 (NBR1 autophagy cargo receptor)
- LSG1 (large 60S subunit nuclear export GTPase 1)
- CTU2 (cytosolic thiouridylase subunit 2)
- PITPNM2 (phosphatidylinositol transfer protein membrane associated 2)
- TTC1 (tetratricopeptide repeat domain 1)
- OSBP2 (oxysterol binding protein 2)
- HEATR5B (HEAT repeat containing 5B)
- USP20 (ubiquitin specific peptidase 20)
- NDUFS6 (NADH:ubiquinone oxidoreductase subunit S6)
- VPS13C (vacuolar protein sorting 13 homolog C)
- SLC26A2 (solute carrier family 26 member 2)
- OSBPL2 (oxysterol binding protein like 2)
- TRIOBP (TRIO and F-actin binding protein)
- SLC25A35 (solute carrier family 25 member 35)
- SYNRG (synergin gamma)
- SACK1G (scaffolding CK1 anchoring protein G)
- MPRIP (myosin phosphatase Rho interacting protein)
- PRKACB (protein kinase cAMP-activated catalytic subunit beta)
- SLC39A8 (solute carrier family 39 member 8)
- ACBD4 (acyl-CoA binding domain containing 4)
- TTC39B (tetratricopeptide repeat domain 39B)
- SNX5 (sorting nexin 5)
- RB1CC1 (RB1 inducible coiled-coil 1)
- NDUFB3 (NADH:ubiquinone oxidoreductase subunit B3)
- SLC7A2 (solute carrier family 7 member 2)
- RAI14 (retinoic acid induced 14)
- USP33 (ubiquitin specific peptidase 33)
- NDUFA7 (NADH:ubiquinone oxidoreductase subunit A7)
- OSBPL10 (oxysterol binding protein like 10)
- PRKACG (protein kinase cAMP-activated catalytic subunit gamma)
- SYNE2 (spectrin repeat containing nuclear envelope protein 2)
- RAB3GAP2 (RAB3 GTPase activating non-catalytic protein subunit 2)
- SPEG (striated muscle enriched protein kinase)
- ARHGEF12 (Rho guanine nucleotide exchange factor 12)
- PRKAR1A (protein kinase cAMP-dependent type I regulatory subunit alpha)
- CEBPZ (CCAAT enhancer binding protein zeta)
- AFTPH (aftiphilin)
- ACBD5 (acyl-CoA binding domain containing 5)
- RMDN3 (regulator of microtubule dynamics 3)
- SIRAL1 (SIR2 antiphage like 1)
- WDR44 (WD repeat domain 44)
- MAP4K3 (mitogen-activated protein kinase kinase kinase kinase 3)
- SLC6A15 (solute carrier family 6 member 15)
- SNX25 (sorting nexin 25)
- OSBPL6 (oxysterol binding protein like 6)
- AKAP11 (A-kinase anchoring protein 11)
- SNX6 (sorting nexin 6)
- PITPNM3 (PITPNM family member 3)
- OSBPL9 (oxysterol binding protein like 9)
- JMY (junction mediating and regulatory protein, p53 cofactor)
- SLC39A9 (solute carrier family 39 member 9)
- FAM170A (family with sequence similarity 170 member A)
- CELSR2 (cadherin EGF LAG seven-pass G-type receptor 2)
- RMDN2 (regulator of microtubule dynamics 2)
- MICAL3 (microtubule associated monooxygenase, calponin and LIM domain containing 3)
- RASSF1 (Ras association domain family member 1)
- ZDBF2 (zinc finger DBF-type containing 2)
- PITPNM1 (phosphatidylinositol transfer protein membrane associated 1)
- GPN3 (GPN-loop GTPase 3)
- DOP1A (DOP1 leucine zipper like protein A)
- NDUFB8 (NADH:ubiquinone oxidoreductase subunit B8)
- NDUFS4 (NADH:ubiquinone oxidoreductase subunit S4)
- MIGA2 (mitoguardin 2)
- OSBPL11 (oxysterol binding protein like 11)
